# peptidyl-proline 4-dioxygenase activity

Organism: Homo sapiens
Source: Harmonizome dataset GO Molecular Function Annotations 2023
Set type: molecular function
Association: gene-molecular function associations from curated gene annotations
Measurement: association by literature curation

Catalysis of the reaction: peptidyl L-proline + 2-oxoglutarate + O2 = peptidyl trans-4-hydroxy-L-proline + succinate + CO2. (Gene Ontology, GO_0031545)

Genes (8):
- EGLN3 (egl-9 family hypoxia inducible factor 3)
- P4HA2 (prolyl 4-hydroxylase subunit alpha 2)
- P4HA3 (prolyl 4-hydroxylase subunit alpha 3)
- P4HTM (prolyl 4-hydroxylase, transmembrane)
- EGLN2 (egl-9 family hypoxia inducible factor 2)
- EGLN1 (egl-9 family hypoxia inducible factor 1)
- P4HA1 (prolyl 4-hydroxylase subunit alpha 1)
- P4HB (prolyl 4-hydroxylase subunit beta)

Link: http://amigo.geneontology.org/amigo/term/GO:0031545
